Organism: Homo sapiens
Source: Harmonizome dataset PFOCR Pathway Figure Associations 2024
Set type: pathway
Association: protein-pathway associations extracted from figures in published literature
Measurement: association by literature curation

Genes (11):
FANCD2 CDK2 MRE11 RAD50 MDM2 BRCA1 BID MDC1 ATM CDC25A CDC25C

Gene list: PMC3088996__F3
Regulatory role of ATM in cellular responses to DNA DSB repair (Pathway Figure Optical Character Recognition, )
Study: PMC3088996
Link: https://pfocr.wikipathways.org/figures/PMC3088996__F3.html
